Organism: Homo sapiens
Source: Enrichr library BioPlex 2017
Set type: proteins that physically interact with the named protein or belong to its complex
Resource: http://bioplex.hms.harvard.edu/

Genes (44):
AFDN ARMC8 BTRC CAMKV EPB41L1 EPB41L3 EPB41L5 FARP2 FBXW11 GID4 GID8 HIC2 HSP90AA4P MAEA METTL18 NME7 OSBPL3 PDLIM7 PIP4K2A PIP4K2B PIP4K2C PLCD3 PPP1R7 PRDM10 RANBP10
RMND5A RNF138 SIAH2 SLIT2 TOP1 TSR3 TUBGCP4 TUBGCP6 VANGL1 WDR26 YWHAB YWHAE YWHAG YWHAH YWHAZ ZBTB10 ZBTB21 ZNF460 ZNF852

Gene list: PRICKLE3
